microRNA set: GO0008334 histone mrna metabolic process
Species: Homo sapiens
Database: miEAA, miRWalk GO mature

microRNAs (26):
- hsa-let-7a-5p
- hsa-let-7b-5p
- hsa-let-7e-5p
- hsa-miR-1-3p
- hsa-miR-106b-3p
- hsa-miR-10a-3p
- hsa-miR-124-3p
- hsa-miR-125b-5p
- hsa-miR-16-5p
- hsa-miR-183-5p
- hsa-miR-192-5p
- hsa-miR-193b-3p
- hsa-miR-195-5p
- hsa-miR-19b-3p
- hsa-miR-215-5p
- hsa-miR-24-3p
- hsa-miR-26b-5p
- hsa-miR-320a-3p
- hsa-miR-330-3p
- hsa-miR-34a-5p
- hsa-miR-363-3p
- hsa-miR-378a-3p
- hsa-miR-500a-5p
- hsa-miR-877-3p
- hsa-miR-92a-3p
- hsa-miR-98-5p
